# Loeys-Dietz syndrome 5

Organism: Danio rerio
Source: Alliance of Genome Resources disease annotations
Evidence codes: IEA electronic annotation

A Loeys-Dietz syndrome that has material basis in heterozygous mutation in the TGFB3 gene on chromosome 14q24.

Associated genes (1):
- tgfb3 (transforming growth factor, beta 3): implicated via orthology, IEA based on TGFB3 (Hsa)

Identifier: DOID:0070236
Synonyms: LDS5; Reinhoff syndrome; Rienhoff syndrome; RNHF
Parent terms: is a Loeys-Dietz syndrome
